microRNA set: dentinogenesis (GO:0097187)
Species: Homo sapiens
Database: miEAA, GO Annotations indirect mature

microRNAs (41):
hsa-miR-99a-5p, hsa-miR-126-5p, hsa-miR-6882-5p, hsa-miR-30a-5p, hsa-miR-192-5p, hsa-miR-4482-3p, hsa-miR-17-5p, hsa-miR-138-5p, hsa-miR-627-3p, hsa-miR-10a-5p, hsa-miR-20b-5p, hsa-miR-519d-5p, hsa-miR-106b-5p, hsa-miR-204-5p, hsa-miR-224-5p, hsa-miR-142-5p, hsa-miR-148a-3p, hsa-miR-4796-3p, hsa-miR-486-5p, hsa-miR-7159-3p, hsa-miR-5007-3p, hsa-miR-124-3p, hsa-miR-145-5p, hsa-miR-30b-5p, hsa-miR-519d-3p,
hsa-miR-106a-5p, hsa-miR-4795-3p, hsa-miR-3977, hsa-miR-301a-3p, hsa-miR-3609, hsa-miR-20a-5p, hsa-miR-4760-3p, hsa-miR-30e-5p, hsa-miR-93-5p, hsa-miR-548ah-5p, hsa-miR-526b-3p, hsa-miR-30d-5p, hsa-miR-30c-5p, hsa-miR-143-3p, hsa-miR-3145-5p, hsa-miR-5590-3p
